cellular response to peptide hormone stimulus (GO:0071375)
Homo sapiens, miEAA, GO Annotations indirect mature

microRNAs (200):
hsa-let-7a-5p, hsa-let-7c-5p, hsa-miR-100-3p, hsa-miR-103a-2-5p, hsa-miR-103a-3p, hsa-miR-106a-5p, hsa-miR-106b-5p, hsa-miR-107, hsa-miR-1238-3p, hsa-miR-124-3p, hsa-miR-125a-3p, hsa-miR-1261, hsa-miR-1262, hsa-miR-127-3p, hsa-miR-1271-5p, hsa-miR-1277-5p, hsa-miR-128-3p, hsa-miR-1321, hsa-miR-135a-5p, hsa-miR-149-3p, hsa-miR-151a-5p, hsa-miR-151b, hsa-miR-17-5p, hsa-miR-181a-5p, hsa-miR-181b-5p,
hsa-miR-181c-5p, hsa-miR-181d-5p, hsa-miR-182-5p, hsa-miR-183-5p, hsa-miR-1911-3p, hsa-miR-192-5p, hsa-miR-193b-5p, hsa-miR-194-5p, hsa-miR-199a-5p, hsa-miR-203a-3p, hsa-miR-205-5p, hsa-miR-208a-5p, hsa-miR-208b-5p, hsa-miR-20a-5p, hsa-miR-20b-5p, hsa-miR-214-3p, hsa-miR-216a-3p, hsa-miR-23b-3p, hsa-miR-24-3p, hsa-miR-26b-5p, hsa-miR-27a-3p, hsa-miR-27b-3p, hsa-miR-3074-5p, hsa-miR-30a-3p, hsa-miR-30a-5p,
hsa-miR-30b-5p, hsa-miR-30c-5p, hsa-miR-30d-3p, hsa-miR-30d-5p, hsa-miR-30e-3p, hsa-miR-30e-5p, hsa-miR-31-5p, hsa-miR-3140-3p, hsa-miR-3148, hsa-miR-3157-5p, hsa-miR-3182, hsa-miR-3185, hsa-miR-3201, hsa-miR-320a-3p, hsa-miR-320c, hsa-miR-335-3p, hsa-miR-335-5p, hsa-miR-338-5p, hsa-miR-33a-5p, hsa-miR-33b-5p, hsa-miR-342-5p, hsa-miR-34a-5p, hsa-miR-34b-5p, hsa-miR-34c-5p, hsa-miR-3609,
hsa-miR-3614-3p, hsa-miR-3667-3p, hsa-miR-3677-5p, hsa-miR-3681-3p, hsa-miR-3686, hsa-miR-376a-5p, hsa-miR-382-5p, hsa-miR-3910, hsa-miR-3944-5p, hsa-miR-3973, hsa-miR-3977, hsa-miR-423-5p, hsa-miR-4256, hsa-miR-4270, hsa-miR-4277, hsa-miR-4297, hsa-miR-4433b-3p, hsa-miR-4441, hsa-miR-4463, hsa-miR-4468, hsa-miR-449b-3p, hsa-miR-4504, hsa-miR-4514, hsa-miR-4517, hsa-miR-4645-5p,
hsa-miR-4651, hsa-miR-4664-5p, hsa-miR-4666b, hsa-miR-4673, hsa-miR-4685-5p, hsa-miR-4691-5p, hsa-miR-4692, hsa-miR-4701-3p, hsa-miR-4709-3p, hsa-miR-4720-3p, hsa-miR-4722-5p, hsa-miR-4728-5p, hsa-miR-4739, hsa-miR-4750-3p, hsa-miR-4753-3p, hsa-miR-4756-5p, hsa-miR-4760-5p, hsa-miR-4768-5p, hsa-miR-4780, hsa-miR-4786-3p, hsa-miR-4791, hsa-miR-4796-3p, hsa-miR-495-5p, hsa-miR-498-5p, hsa-miR-5004-3p,
hsa-miR-5011-3p, hsa-miR-505-5p, hsa-miR-506-3p, hsa-miR-5190, hsa-miR-5193, hsa-miR-519d-3p, hsa-miR-520g-3p, hsa-miR-520h, hsa-miR-526b-3p, hsa-miR-548a-3p, hsa-miR-548ah-5p, hsa-miR-548an, hsa-miR-548ar-3p, hsa-miR-548at-5p, hsa-miR-548av-3p, hsa-miR-548az-3p, hsa-miR-548e-3p, hsa-miR-548f-3p, hsa-miR-548g-3p, hsa-miR-556-5p, hsa-miR-5581-5p, hsa-miR-5582-3p, hsa-miR-5692b, hsa-miR-5692c, hsa-miR-581,
hsa-miR-584-3p, hsa-miR-608, hsa-miR-6083, hsa-miR-6165, hsa-miR-623, hsa-miR-624-3p, hsa-miR-625-3p, hsa-miR-627-3p, hsa-miR-6499-3p, hsa-miR-6507-5p, hsa-miR-656-3p, hsa-miR-660-3p, hsa-miR-663b, hsa-miR-670-3p, hsa-miR-6732-5p, hsa-miR-6734-3p, hsa-miR-6736-5p, hsa-miR-6737-5p, hsa-miR-6747-5p, hsa-miR-6748-5p, hsa-miR-6749-3p, hsa-miR-6753-5p, hsa-miR-6754-5p, hsa-miR-6756-5p, hsa-miR-6766-5p,
hsa-miR-6769a-5p, hsa-miR-6769b-5p, hsa-miR-6780b-3p, hsa-miR-6785-5p, hsa-miR-6792-3p, hsa-miR-6809-3p, hsa-miR-6812-5p, hsa-miR-6819-5p, hsa-miR-6832-3p, hsa-miR-6833-3p, hsa-miR-6837-5p, hsa-miR-6841-3p, hsa-miR-6868-3p, hsa-miR-6883-5p, hsa-miR-6890-5p, hsa-miR-7-5p, hsa-miR-7113-5p, hsa-miR-766-5p, hsa-miR-7852-3p, hsa-miR-8061, hsa-miR-8070, hsa-miR-873-5p, hsa-miR-93-5p, hsa-miR-96-5p, hsa-miR-98-5p
